Organism: Homo sapiens
Source: Human Phenotype Ontology gene annotations

Genes with this phenotype in their diseases (3):
- GBA1 (glucosylceramidase beta 1): Gaucher disease type 2 (ORPHA:77260, frequent); Gaucher disease-ophthalmoplegia-cardiovascular calcification syndrome (ORPHA:2072, frequent); Fetal Gaucher disease (ORPHA:85212, frequent); 2 more
- PSAP (prosaposin): Atypical Gaucher disease due to saposin C deficiency (ORPHA:309252)
- SCARB2 (scavenger receptor class B member 2): Gaucher disease type 1 (ORPHA:77259, very frequent)

Phenotype: Decreased beta-glucocerebrosidase level
Reduced level of the enzyme beta-glucosidase, an enzyme that catalyzes the hydrolysis of glucosylceramide into ceramide and glucose.
Identifier: HP:0003656
Synonyms: Decreased lysosomal acid glucosylceramidase activity
Parent terms: is a Abnormal circulating enzyme concentration or activity
